Organism: Mus musculus
Source: Alliance of Genome Resources disease annotations
Evidence codes: IEA electronic annotation

Associated genes (1):
- Col4a2 (collagen, type IV, alpha 2): implicated via orthology, IEA based on COL4A2 (Hsa)

Disease: autosomal dominant brain small vessel disease 2A
A brain small vessel disease characterized by variable neurologic impairment resulting from disturbed vascular supply that leads to cerebral degeneration that has material basis in heterozygous mutation in COL4A2 on chromosome 13q34.
Identifier: DOID:0112314
Synonyms: BSVD2; Gould syndrome 2; POREN2; porencephaly 2
Parent terms: is a autosomal dominant disease; is a porencephaly; is a brain small vessel disease
